LXB4
Homo sapiens, DSigDB

Evidence: text mining of abstracts

Genes named with it (23):
- ALOX12 (arachidonate 12-lipoxygenase, 12S type): PMID 20530751, 22173231, 21225511, 24089379, 21864702
- IRF6 (interferon regulatory factor 6): PMID 21765620, 21575454, 22552474, 24086560, 20094061, 24249731
- TNF (tumor necrosis factor): PMID 20211140, 21575454, 24086560, 23296426, 21307848, 20138164
- ALOX15 (arachidonate 15-lipoxygenase): PMID 22516296, 22186873, 22186873, 22267335, 20441482, 22409990
- IL6 (interleukin 6): PMID 20959513, 21555360, 21658981, 23558258, 22700871, 22677359
- CYSLTR1 (cysteinyl leukotriene receptor 1): PMID 22205391, 24588652, 22297737, 24358628, 21837245
- TAOK1 (TAO kinase 1): PMID 24166736, 24269179, 21501589, 20950211, 21330635, 20100194
- HSH2D (hematopoietic SH2 domain containing): PMID 24166736, 23643932, 20959513, 20570963, 22723974, 21555360
- IL12B (interleukin 12B): PMID 21490125, 20570963, 23230437, 22723974, 21398608, 21398608
- ALOX5 (arachidonate 5-lipoxygenase): PMID 22516296, 22516296, 21233389, 21233389, 20526535, 23613965
- AURKB (aurora kinase B): PMID 21671857, 20489206, 22661361, 20570489, 23856291
- COX8C (cytochrome c oxidase subunit 8C): PMID 23251954, 22122764, 20036315, 21211285, 21542252, 21864702
- FPR1 (formyl peptide receptor 1): PMID 21535079, 21535079, 21398608, 21095183, 22610094, 20930115
- MPO (myeloperoxidase): PMID 21944479, 23558258, 22828048, 20833483, 24673112, 23863683
- MAPK3 (mitogen-activated protein kinase 3): PMID 20004734, 20489206, 20714129, 20714129, 20930115
- VEGFA (vascular endothelial growth factor A): PMID 20682645, 24887589, 24188230, 23848293, 20008149, 20008149
- OPTN (optineurin): PMID 20959513, 23063943, 19846590, 21659618, 22215599, 22409990
- CCR8 (C-C motif chemokine receptor 8): PMID 23812073, 20709806, 24588652, 24588652, 23931059, 23931059
- HMOX1 (heme oxygenase 1): PMID 24226420, 24226420, 21211285, 21211285, 24000382
- IL10 (interleukin 10): PMID 22223212, 21286796, 24717792, 23076807, 20138164, 22700871
- PTGS1 (prostaglandin-endoperoxide synthase 1): PMID 22627848, 25045211, 21884885, 22122764, 21658408, 24640118
- TRIM27 (tripartite motif containing 27): PMID 24166736, 23643932, 20959513, 20570963, 21535079, 21535079
- LTA4H (leukotriene A4 hydrolase): PMID 20211140, 20211140, 20110560, 22304914, 22304914
